Organism: Homo sapiens
Source: DSigDB
Evidence: approved drug, ChEMBL activity

Targets (1):
- ADRB2 (adrenoceptor beta 2): Potency 366.3 nM

Compound: PHENYLEPHRINE HYDROCHLORIDE
